actin-myosin filament sliding
Caenorhabditis elegans, Gene Ontology annotations

The sliding movement of actin thin filaments and myosin thick filaments past each other.

Identifier: GO:0033275
Parent terms: is a actin-mediated cell contraction
Aspect: biological process
Evidence codes: IDA direct assay

Genes annotated directly (1):
- hum-7 (Unconventional myosin-IXa-like): involved in, IDA PMID:20538589
